Organism: Homo sapiens
Source: Harmonizome dataset HMDB Metabolites of Enzymes
Set type: metabolite
Association: protein-metabolite associations by manual literature curation
Measurement: association by literature curation

Genes (7):
- ACOT1 (acyl-CoA thioesterase 1)
- ACOT2 (acyl-CoA thioesterase 2)
- ACOT4 (acyl-CoA thioesterase 4)
- ACOT7 (acyl-CoA thioesterase 7)
- ACOT8 (acyl-CoA thioesterase 8)
- BAAT (bile acid-CoA:amino acid N-acyltransferase)
- LCLAT1 (lysocardiolipin acyltransferase 1)

Set: Linoleoyl-CoA
The S-linoleoyl derivative of coenzyme A. (Chemical Entities of Biological Interest Ontology, CHEBI_15530)
Link: http://www.hmdb.ca/metabolites/HMDB01064
